normal heterochromatin assembly at protein coding gene
Schizosaccharomyces pombe, PomBase single-locus phenotype annotations

A cellular process phenotype observed in the vegetative growth phase of the life cycle in which heterochromatin assembly is normal (i.e. indistinguishable from wild type) in regions containing protein-coding genes. Heterochromatin assembly is the assembly of chromatin into a compact and highly condensed form that is often, but not always, transcriptionally silent.

Identifier: FYPO:0003100
Synonyms: normal heterochromatin assembly at protein coding gene during vegetative growth; normal heterochromatin assembly at protein-coding gene; normal heterochromatin formation at protein coding gene
Parent terms: is a normal heterochromatin assembly

Genes whose perturbation gives this phenotype (1):
- tri1 (CAF1 family ribonuclease): tri1delta (deletion, Chromatin immunoprecipitation experiment) PMID:24095277
